microRNA set: regulation of behavioral fear response (GO:2000822)
Species: Mus musculus
Database: miEAA, GO Annotations indirect mature

microRNAs (8):
mmu-miR-204-5p, mmu-miR-3473a, mmu-miR-3065-5p, mmu-miR-1192, mmu-miR-26a-5p, mmu-miR-185-5p, mmu-miR-495-3p, mmu-miR-882
